sta-1
Caenorhabditis elegans, WormEnrichr library PPI Hubs BioGRID 2018

Set type: interaction partners of the named gene

Genes (16):
- nex-1 (Annexin)
- rpl-19 (Large ribosomal subunit protein eL19)
- rpl-7 (Large ribosomal subunit protein uL30)
- hsp-4 (Endoplasmic reticulum chaperone BiP homolog;Heat shock 70 kDa protein D)
- col-80 (Putative cuticle collagen 80)
- rpl-4 (Large ribosomal subunit protein uL4)
- sta-1 (Signal transducer and activator of transcription 1)
- F37C4.5 (Protein F37C4.5)
- lpd-5 (NADH dehydrogenase)
- C06A6.2 (MADF domain-containing protein;WH2 domain-containing protein)
- tgs-1 (Trimethylguanosine synthase)
- nadk-1 (NAD(+) kinase)
- pal-1 (Homeobox protein pal-1)
- alp-1 (LIM zinc-binding domain-containing protein;PDZ and LIM domain protein Zasp)
- csn-5 (COP9 signalosome complex subunit 5)
- sptl-3 (Serine palmitoyltransferase 3)
